protein guanylyltransferase activity
Rattus norvegicus, Gene Ontology annotations

Catalysis of the reaction: GTP + protein = diphosphate + guanylyl-protein; mediates the addition of an guanylyl (guanosine 5'-monophosphate; GMP group) to specific residues of target proteins.

Identifier: GO:0044600
Parent terms: is a guanylyltransferase activity
Aspect: molecular function
Evidence codes: IBA biological aspect of ancestor; ISO sequence orthology

Genes annotated directly (2):
- Rtcb (RNA 2',3'-cyclic phosphate and 5'-OH ligase): contributes to, ISO
- Zbtb8os (zinc finger and BTB domain containing 8 opposite strand): contributes to, IBA; ISO | enables, ISO
